Gene set: DENDRITE MEMBRANE
Species: Homo sapiens
Database: Enrichr library COMPARTMENTS Curated 2025
Set type: proteins located in a subcellular compartment
Resource: https://compartments.jensenlab.org/Search

Genes (29):
- AKAP5 (A-kinase anchoring protein 5)
- ATP2B4 (ATPase plasma membrane Ca2+ transporting 4)
- DAGLA (diacylglycerol lipase alpha)
- GABRA1 (gamma-aminobutyric acid type A receptor subunit alpha1)
- GABRA2 (gamma-aminobutyric acid type A receptor subunit alpha2)
- GABRA3 (gamma-aminobutyric acid type A receptor subunit alpha3)
- GABRA4 (gamma-aminobutyric acid type A receptor subunit alpha4)
- GABRA5 (gamma-aminobutyric acid type A receptor subunit alpha5)
- GABRA6 (gamma-aminobutyric acid type A receptor subunit alpha6)
- GABRE (gamma-aminobutyric acid type A receptor subunit epsilon)
- GABRG1 (gamma-aminobutyric acid type A receptor subunit gamma1)
- GABRG2 (gamma-aminobutyric acid type A receptor subunit gamma2)
- GABRG3 (gamma-aminobutyric acid type A receptor subunit gamma3)
- GPER1 (G protein-coupled estrogen receptor 1)
- GRIA1 (glutamate ionotropic receptor AMPA type subunit 1)
- INSR (insulin receptor)
- KCNB1 (potassium voltage-gated channel subfamily B member 1)
- KCNC1 (potassium voltage-gated channel subfamily C member 1)
- KCNC2 (potassium voltage-gated channel subfamily C member 2)
- KCNC3 (potassium voltage-gated channel subfamily C member 3)
- KCNC4 (potassium voltage-gated channel subfamily C member 4)
- LAMP5 (lysosome associated membrane protein 5)
- MPP2 (MAGUK p55 scaffold protein 2)
- SGCE (sarcoglycan epsilon)
- SHISA6 (shisa family member 6)
- SHISA7 (shisa family member 7)
- SHISA8 (shisa family member 8)
- SHISA9 (shisa family member 9)
- THY1 (Thy-1 cell surface antigen)
